Set: Muscular Diseases
Species: Homo sapiens
Database: Harmonizome dataset CTD Gene-Disease Associations
Link: http://ctdbase.org/detail.go?type=disease&acc=MESH:D009135
Set type: disease
Association: gene-disease associations by manual literature curation
Measurement: association by literature curation

Genes (1743):
NR4A2, CTSB, MAOA, IL1B, ARG1, CPT2, PYGM, MICU1, AMPD1, SMAD4, SLCO1B1, INS, RAPSN, CRPPA, TGFB1, FABP3, TTN, TNNI2, PPARA, HTR7, ALB, EIF2AK4, HINT1, CSF3, HTR3B,
MEGF10, TNF, CASP3, IL6, CYP3A4, CCL2, ABCB1, BCL2, CAT, MAPK1, CXCL8, NOS2, BAX, IFNG, MAPK3, PTGS2, NR3C1, EDN1, FOS, FAS, ICAM1, IL4, CASP9, RELA, VCAM1,
IL10, CDKN1A, SLC22A2, VEGFA, BCL2L1, NOS3, ABCC2, HMOX1, AKT1, PARP1, PPARG, REN, NR1I2, ABCB11, TP53, MPO, PCNA, NFKB1, JUN, CASP8, SOD2, LEP, SERPINE1, TIMP1, AGT,
NFKBIA, NPPA, CCND1, HMGCR, EGFR, ABCG2, GSTP1, CDK2, FASN, APP, APOE, IGF1, CYP1A2, ABCA1, COL1A1, CYP1A1, ALDH1A1, POMC, SLC22A7, CDKN1B, EGR1, SLC22A1, ABCC1, APOB, IL5,
FN1, HIF1A, ABCC3, DDIT3, MAPK8, G6PC1, NQO1, UGT1A1, PPARGC1A, CCL5, ABCC4, GSK3B, FABP1, NPPB, IL1A, ASNS, CLU, BDNF, RB1, CYP2B6, STAR, SLC22A3, PCK1, F2, STAT3,
TNFSF10, TAGLN, SPP1, CXCL10, CASP7, CPT1A, IGFBP5, CD44, CYCS, CCL3, CYP2E1, NR1I3, MYC, NR1H3, ATP2A2, HSPA5, CXCL1, ATF3, LPL, MMP9, CYBA, ADRB2, ABCB4, CREB1, EGF,
MCL1, CYP3A5, LDLR, GADD45A, CALCA, UCP2, MMP3, GSTT1, ACACB, CES2, ME1, CSF2, CALR, CP, EIF4EBP1, IL2, CD36, UGT2B17, PLAT, APOA1, POR, PKLR, CYP2C19, EPO, BIRC5,
RHOA, CYP2C9, SLC2A3, VIM, PTGS1, FASLG, SOD1, SREBF1, PRL, KCNH2, ANGPTL4, ADIPOQ, GAMT, ODC1, MDM2, CRP, CCNB1, NGF, PPARD, SLC2A1, MAPK14, MMP2, HSPA8, UCP1, CDK4,
ADRB3, ACHE, MSMO1, NUPR1, ECI1, ACTA2, GPX1, THBS1, TRIB3, IGFBP1, ECH1, HMGCS1, MGMT, CEBPB, APOC3, ACACA, UGT1A6, C3, XIAP, SCARB1, CD14, CFLAR, CYP2C8, CTNNB1, UNG,
NR0B2, MKI67, MMP1, CYP24A1, EDNRB, INSIG1, NFE2L2, BAK1, GCG, FADS1, H2AX, IL2RA, HSD11B1, SELE, TAT, GPAT3, IGFBP4, MMP13, GCLC, CES1, CDK1, F3, S100A8, XBP1, ATF5,
CYP1B1, ACADM, ADIPOR2, SLCO2B1, TFRC, RXRA, FMO1, CAV1, SLC16A1, PGD, HSD17B4, DDIT4, IL12B, IGF1R, FABP4, FDFT1, CCND3, GSR, TAC1, VLDLR, DHCR24, ACOX1, HSPB1, CCN2, SLC22A5,
S100A9, NPY, CYP11A1, PON1, GPAM, PLTP, G6PD, BAD, GFAP, KLF4, AREG, ORM1, SGK1, PCK2, BNIP3, CEBPA, CDA, PLA2G4A, CD40, PLA2G2A, CCNA2, BCHE, CITED2, E2F1, HSD11B2,
GPX2, BIRC3, TXNRD1, EPHX2, ECHS1, CYP2D6, RAC1, DUSP1, SCD, GUSB, LPIN1, PEX11A, CRH, OAT, RRM2, CCN1, BMP4, CDKN2A, KRT8, ANXA1, HSP90AA1, SLC27A2, ACO2, CFTR, PDK4,
CYP4A11, SULT1A1, IL1RN, RARB, IL13, WIPI1, XDH, TYMS, FGF2, HNF4A, LIPC, FOXO1, TNFSF11, LDHA, ASS1, AKR1B1, IL12A, EPHX1, MTOR, STMN1, TNFRSF11B, BTG2, NRP1, ITGA2, SLC22A4,
C1S, ATF4, DPYD, GSTM2, KRT18, NUCLEOLIN, PLA1A, GSTM1, LY6D, MAP1LC3B, ANXA5, SHMT2, COL6A3, GATA3, RBPMS, TRPM6, INHBE, RBP1, GRN, RAMP2, DGAT1, HMGCS2, GNAS, FKBP5, LHB,
VDAC1, CTSL, AIFM1, DCXR, CDKN2C, TNFRSF10B, HADHA, VCAN, NR3C2, GDF15, PDLIM7, AFP, SLC1A5, PPP1R15A, COL3A1, TLR4, SLC3A2, POU5F1, COX6A1, FMO2, MTHFD2, SLC29A1, ALOX5AP, PPL, PA2G4,
TYMP, CYP19A1, PIK3R1, CDC25B, RPS6, BTG3, CLPX, GCLM, PON2, IGFBP2, FADS2, S100A4, CXCL2, HSPD1, ETFDH, AOC1, CCND2, AKR7A3, ERBB2, RGS2, TNFAIP3, KCNK1, IQGAP1, CHRNA4, G0S2,
ABCC6, PKM, PRKCB, LEPR, CHEK1, FOXA2, BBOX1, MMUT, NFE2L1, SRC, LSS, HERPUD1, GPT, BBC3, DLST, ACADL, ADM, HPGD, CYBB, ST13, UGDH, PDIA6, GSTA1, SLC25A4, PCCB,
EIF2AK3, ACAA2, CD68, HSPE1, A2M, TIMP2, HSPB6, GADD45B, TLR2, PHLDA1, CDKN1C, BCL2L11, CTSD, BIRC2, MBP, RHOB, DKK1, RPS6KB1, ITGB2, PRLR, IER3, ERP29, PNPLA2, COL1A2, GAPDH,
FLT1, IRS1, CYP17A1, IL18, SESN2, SREBF2, ACOT2, FOSB, PDIA3, SLC22A8, ALDH2, HADH, SUCLG1, STAT1, LAMB1, TRIM2, KLK1, SULT2A1, SCNN1A, PRKAA1, GSTA2, NFATC4, GPX3, IDH2, DECR1,
DCN, NBN, EGR2, TGFB2, ITGAV, ETS2, SDC2, ACSL4, DRD1, KLF6, LOX, HRAS, ISYNA1, BDH1, DRD2, MYH7, DNAJC3, NOCT, GFRA1, ATP6V1A, SLC6A18, ESR1, RAF1, IGFBP3, CAPN1,
KDR, IKBKB, HBEGF, CCL4, LBP, GHR, HSPA9, SAMM50, TGFBR2, FGF1, SLC47A1, EDN2, S100A6, EHHADH, EPAS1, ARHGEF3, RUNX2, LCN2, NTRK2, CKB, MPC2, RGN, CASP6, PRELID3B, HMGB2,
PENK, AR, TH, ID2, ACSL5, HSPA1A, CDH1, MAGED1, SLC25A3, SUCLG2, DEPP1, SRM, TMEM97, ANXA4, PDIA4, ADRB1, NOX4, GLB1L, ITPR1, C1QBP, ELOVL3, SDF2L1, CD63, HADHB, S100A10,
NME1, KNG1, EPRS1, LGALS1, HTR3A, SERPING1, FDPS, DAPK3, GRINA, ATP5F1D, FYN, TGM2, CCNG1, SERPINA3, SMOX, MTTP, SQSTM1, MAP2K2, GPX4, ABHD2, TUBA1A, BID, ADAM17, OGDH, ACADVL,
ACSL1, INSR, CYP7A1, MAPK9, CYP8B1, CPT1B, HAL, CBS, CXCL12, IDI1, CYB5A, HSDL2, SCD5, DUSP10, ABCG1, PLG, F2R, HMGB1, OXT, HSD3B1, TXNIP, GJA1, NAP1L1, SLC25A20, NOL3,
LIPE, FMO3, ALAS1, SERPINA6, TFAP2A, FSCN1, SFXN1, PSMC6, CCNB2, FNDC4, COL4A1, PLAU, H6PD, PPIB, COL6A2, E2F3, ALDH3A2, THY1, CRAT, PHGDH, SLC2A4, THNSL2, DNAJB5, IRF2, CDK7,
XRCC5, LYN, HSPA1B, BRCA1, RNASE4, LIFR, MARCKS, CSF1, SQLE, DHFR, SLC2A2, PHLDA2, PDCD4, PGAM1, MSH2, HPN, PRDX2, CLCN3, VDR, ATP5F1C, MAPK4, MRAP, BCL6B, MT1A, MFN2,
ALPL, GADD45G, TJP1, NDRG1, JAK1, GPD1, SPARC, ELMOD3, SCCPDH, IL15RA, FGF21, SDHC, SIRT1, DNAJA1, GLDC, EMP3, CDO1, CDK2AP2, UGGT2, KYAT1, PGRMC1, PDPK1, PDGFRB, ENO1, CEBPD,
CDKN3, ANXA3, CYP26A1, ENTPD5, SLCO2A1, VKORC1, TP53INP1, GBE1, PSMA3, TIMM17A, CYP27A1, ATP1A1, KRAS, GSTM3, DNAJA3, DIABLO, PDK2, RAMP1, ENPP1, GOT2, PER1, RBL2, CPN1, GDPD3, TJP3,
NDUFA3, HEXA, ACTB, FSHB, MB, RRM2B, TDO2, KLF2, FGB, NEFH, NCOA1, CREM, GSN, CFD, DBI, CD34, PAFAH1B1, IFITM1, SORT1, SOCS7, TF, SELENOP, APOA4, PLIN2, RGS4,
AHR, CCNE1, PTK2, PLSCR1, ANKRD1, TUBA4A, CDC6, CTSS, LGALS3BP, ACKR3, EPCAM, TUBB, EIF2A, JAK2, CYP2A6, TGFA, HRH1, CADPS2, TOP2A, PTEN, ORM2, PRDX6, NR2F1, STIP1, FBXO32,
BCL6, MAP2, FKBP1A, CKAP2, GUCY1B1, SLC12A3, EMP1, BNIP3L, RAD50, CHRM1, CALB1, PAWR, TIMM10B, SGK2, SPTLC2, KLF5, RXRG, STC2, CASP1, PCBP4, NDUFB3, FABP2, PTPRF, SRXN1, PSMD4,
BGLAP, ABCD3, ADH4, ANGPT1, FMO5, MGST1, CASP4, TXN, SLC20A1, GEM, DMAC2L, SFTPB, SLC39A8, UGP2, NPR1, SEPHS2, BHMT, NOS1, HLA-F, IL23A, IL3, HTRA1, OPRM1, RORC, AGPAT4,
PPP1R15B, CREB3L3, TIMM13, NFATC3, SOCS2, ALDH9A1, ALAD, SLC22A6, SAT1, HSP90B1, TRPV1, PLAAT3, SOCS3, PER2, SLC30A1, GJB1, NR2F2, MAP2K3, SERPINE2, TNNI3, S1PR1, ADSS2, CYP2C18, CMTM6, BUB1,
CDC42, PMP22, GARS1, SLC10A2, NCF1, SOAT1, PCTP, ALDH18A1, AK4, MYBL2, GDF10, HNRNPA2B1, SNCA, PSAT1, CX3CL1, MT-CO1, ARHGDIA, DNASE1, ECI2, EDNRA, MUCL1, ALDH3A1, ABHD4, SLC7A5, SOX11,
PTPRK, JUND, ENO3, KLHL24, RCAN1, SPTAN1, PLD1, AP3S2, B3GALNT2, HSD17B12, ACAA1, DBF4, CMBL, UQCRC1, RNASET2, HNRNPF, MARS1, MSH3, MGLL, ANK3, ACSL6, GM2A, CYP3A7, LEF1, MAPT,
SP1, CYP7B1, LZTFL1, ATG12, USP3, ACAT1, LAMC2, MAFF, SERINC3, HRK, PLK1, CAD, CCNG2, GNG3, AMDHD2, NELFA, ATG4B, WNT4, AQP4, RASSF1, NDRG2, KLF9, HSF1, TGFB3, SYNPO,
RRAS2, WDR26, TCF7, CCT5, NIBAN1, TIMM23, VASN, SRGN, PLK2, PMAIP1, RORA, CANX, CKM, TIMP3, CA2, ITGB1, KCNN2, ENDOG, COL12A1, ASPA, RETSAT, ITGA5, PPP3CA, NES, MCM7,
RPSA, CYP4F2, ABCB6, APAF1, UBE3A, SMTN, EIF4EBP2, NDUFS5, DUSP3, HDAC1, HSD3B2, STAT5A, LCAT, RARA, ANXA2, COX5A, BECN1, BHLHE40, ELOVL6, BGN, APEX1, PIR, ALDH6A1, ACOT1, ISG15,
UROD, HMGN1, ABHD14B, PHYH, LOXL2, ISLR, MAD2L1, ACAT2, HEXB, ADA, GATA4, CHUK, MGP, BCL2L2, ANXA6, SLC27A1, ZFP36L2, ATP8B1, PNRC1, CSRP3, SST, DNAJB9, TKT, CHAC1, IFIT1,
PPIF, ADCYAP1, ESPL1, PRKCD, MCM2, DHCR7, TEX261, CD86, MAP3K12, STBD1, MGAT2, CDC14B, MYO1E, FBXO9, HGD, OSBPL1A, HIBCH, TUFM, KLF13, ACOT4, LMNA, CCR5, PTGIS, RPS19, EIF2S1,
FBP1, DES, NAB1, SLC25A13, ITGAM, EEF2, HSP90AB1, PLK4, USP2, TFAM, LONP2, SLC19A1, PFKFB3, ATG3, CBR1, GSTA4, PDXK, CAMK2D, IL13RA1, CD83, PSMA1, SLC16A6, UGT1A9, AKR1D1, EAF2,
CPD, ABHD5, MYOF, ATG7, SPHK1, TOP1, PCSK9, DCLK1, AHCY, PRKAA2, PAICS, USP36, NT5C2, CD2, MRPL9, SOCS6, CCNE2, AKT2, CAPN2, EIF4E, HNRNPAB, NUDT4, YARS1, NDUFAB1, CYP39A1,
MAST3, XPC, CLIC4, TCP1, ADRA2A, ADRA1A, PLCG1, ABCC5, CTH, FKBP1B, PAM, AADAT, MCAM, REEP6, TPMT, PSMA6, MAL, PHIP, CDC25A, HSPA2, PLCL2, LAD1, SLC25A12, IL27RA, CDC42EP5,
TMEM33, RASGRP2, APBB1IP, BMP2, PHKA2, IL33R, FOXO3, CHRNB2, TGFBI, PPP1R1B, NR1H4, PSMB4, GNAI2, PTPRC, GALE, CYLD, SLC67A1, OAF, KCND2, NR1D1, THBD, LDHB, PSAP, TMSB10, ASAH1,
LCK, POSTN, PSMC5, BACE1, ADD3, CNNM4, PLCL1, GNG4, NFX1, IDH3G, COPG1, GGCX, CLDN1, GGH, C1R, TNFRSF1A, PRKCA, BMAL1, TFPI2, CXCR4, P4HB, AGTR1, MIF, MFGE8, AXL,
APOA2, ERN1, SCNN1B, SNX10, GLS2, COX7C, PNPLA3, CREBBP, HAX1, KIFAP3, MAP2K6, PTP4A1, RELN, ALAS2, KIF1B, HOMER1, AKR1B10, LGALS3, HGF, ITGAL, VGF, ADCY7, MAP2K1, NME4, RPN2,
GBP1, DPP4, CCL20, COL2A1, MUC1, BUB3, SLC30A10, IFT25, TM6SF1, PHLDB2, CDC34, RHEB, TCF7L2, ABCC9, S100A11, SOCS1, RASD1, RBL1, BUB1B, FABP5, ATM, TPI1, ADRA1B, PHLDA3, BIN1,
SP3, LGALS8, BMP1, CA12, FDX1, TGFBR3, UQCRC2, GZMA, GCNT1, SLC35B1, GTPBP4, TNK2, PLIN4, JUNB, QPRT, RALGPS2, PPP2R5A, FGG, MDH1, GLUL, MXI1, CXCL5, TNC, MEF2A, SLC46A1,
KDELR3, PSMC3IP, MAOB, ITGB4, FHL1, PYGL, EGLN3, ANPEP, KLHL7, ATOSA, USPL1, RUVBL2, TOMM70, PEX19, AFAP1, SEC23B, NDUFS2, PRKAG2, NAIP, RAD17, CD2AP, RRAGC, UGT1A3, SLC15A1, NDUFS1,
PCSK6, GK, MAP3K7, PTMS, MASP1, RPL23, NFIC, VNN1, OPRK1, BLVRB, PDE5A, DUT, CDC20, WNT5A, ENC1, NKAIN1, ALG3, OMA1, RAB11FIP2, SPATA2L, FOSL1, ADIPOR1, ATOX1, VCL, LGALS4,
C1QB, RRAGD, BBS4, CCNC, DCT, IFI30, GRK5, QSOX1, ETFB, PSMC3, LASP1, MT-CO2, APLP2, HAO2, ARNT, ENPP2, PDE4B, CYP4B1, MEF2C, AKAP12, HES1, GPC1, PDHA1, HIGD1A, ENPEP,
CDK5, GINS1, MACROH2A1, NPC1L1, SURF4, CUL4A, FA2H, ATP5MG, MED13L, TAP1, PLA2G7, MGST3, CD40LG, ACTA1, ACSL3, HBB, BLTP3B, PACC1, ADCK2, PC, YWHAQ, SCT, FSTL1, ARL6IP5, SLCO1B3,
MAP3K6, LSP1, ATF2, HSPA4, PROS1, NREP, WT1, GATA6, CD24, ABHD1, SDHD, CLN8, RBM5, SLC35D1, FAIM, PRC1, RBP4, KITLG, GH1, SHMT1, SPON1, GRPEL1, BSG, KPNB1, CELF2,
ID1, COL18A1, RXRB, EIF5, ACP5, SELL, FKBP4, GBP2, NAMPT, KLHL27, HSPB9, SFTPC, FOXQ1, PTPRD, EIF4A2, SEPHS1, GTF2H5, GMDS, AGPAT2, PAIP1, SRPRB, RETREG1, SEC63, F10, SESN1,
FCGR2B, SLC12A2, IGF2, SPON2, PIGA, GAS1, GGT1, PROC, SLC1A3, CBR3, LPCAT3, SSX2IP, AQP2, KCNK2, ABHD3, PCYT1A, GRB7, CCL11, ZFP36, ANKRD11, MAGED2, GOT1, HSPB8, DGAT2, SDC4,
MYL9, TUBB3, GAST, PSMB2, SLC4A4, NPHS1, ACOX2, PTPN6, SLC25A25, CROT, TPD52, BCAR1, CYP2S1, TXNL1, TUT4, PTTG1IP, MAN2B2, CDC42SE2, GPR176, FLNB, OGFOD1, SPPL2A, ADTRP, ACP6, CCDC28B,
MT2A, GAL, INHBA, CHEK2, CFI, PNLIP, OLFML3, MRPS18B, CIDEC, ATP5MF, CALD1, NSDHL, PSMD11, INPP1, DNAJC10, SLC28A2, GNAT1, LTBP4, ARHGAP5, ZNF552, CFB, GCH1, NRG1, OGT, SLC5A1,
TK1, MAP3K1, SLC1A1, MAPKAPK5, VNN3P, LARP4B, CLCN4, AARS1, EFHD2, CD81, RIOK2, TFR2, PCYOX1, FGD4, KDELR2, RAB3B, AQP3, CASP12, MMP7, APOC1, GRB10, IDH3A, HSD17B2, PAX3, CNR1,
F11, PXMP2, ARHGEF2, TPM1, NCALD, AASS, TOB1, PSMC4, COQ8A, CHRNA7, ATF6, RPAIN, KIFC2, SCFD1, KCNK3, MRPL2, HPS1, B4GALNT1, EPC2, PCMTD2, PSMB3, PROCR, TRADD, AVP, FBLN1,
IL7, CCR7, ADCY6, SERPINB1, PPP1R14A, PARD3, SKP2, GPNMB, SERPINC1, ANK2, PMVK, PLPP3, SARS1, NDUFA5, UCK2, ATP6AP2, FOSL2, IGF2R, COL5A2, CSRP1, AKR1C2, BRD2, CAV3, CSNK2B, ZAP70,
YY1, ANKRD10, KRT23, SMOC2, TARS1, AKAP1, RNF125, ACO1, PLSCR2, RND2, IL17A, WNK4, ACOT12, TMEM123, PKDCC, PRNP, PDGFA, PSMB1, PEBP1, CRABP2, PSMA4, DHRS4, CALM1, SIGMAR1, NFIL3,
PTCH1, UBE2T, MLXIPL, COX6C, SLC6A12, PSMA7, FLOT1, FNDC3B, GCKR, PAK2, NGEF, RAB30, GSTO1, IDH1, MCM3, OSBPL10, GTPBP1, NRAP, MFSD1, UBE2E2, CAPN7, CSNK2A1, IKZF4, GRIN2C, C1QA,
CAMK2A, HTR2C, TNFSF9, SERPINF1, TUBB2A, S100B, AVPR1A, CASP2, N4BP2L1, TMED2, TANK, SLC51B, AGPAT3, PPRC1, ADHFE1, IFITM2, PRKCI, RRBP1, DLK1, CD38, GSTZ1, HTATIP2, STAT6, IL33, PAPSS2,
SLC39A14, SLC6A6, SLC6A8, MVP, PDGFB, DNAJB4, MAP3K5, CYP51A1, UBA52, PLA2G12A, PLEKHF1, SLC38A4, MID1IP1, P4HA2, LMAN1, SQOR, HLA-G, FAM149A, LIAS, ARHGAP45, ANGPTL6, RNPS1, RCOR1, MTMR7, SAT2,
TRIM38, SLC2A6, PPP3CC, SYNCRIP, ERO1B, KLF1, KRT17, SDAD1, ZFP36L1, UCP3, VIP, CD47, ATP5F1B, ATP1B1, PTGES, GRIA3, COL11A1, MGST2, MXD1, NEDD4L, AHNAK, SLC1A4, CD52, APOM, RABGAP1L,
CSE1L, GABRA4, PRKAB1, PTPRG, DTYMK, PPM1B, PPM1A, PPP2R2A, CDC25C, PRKCE, COL6A1, DVL2, HSPA1L, GABRB3, MANBA, RAD51, ARRDC3, PNKP, MAPRE3, BCAP29, HLA-DRA, NDUFC2, GSTK1, OSTC, SLC17A2,
CHD1, UBE2S, SLC46A3, SRR, AKAP8, DMTF1, BICD2, CYFIP2, NID2, C8B, ACY1, PRKD3, ATP5F1E, PDCD5, APRT, HACL1, PLCE1, UBE2B, OXCT1, ABCG5, BAAT, PSIP1, GULOP, RHOQ, PCOLCE,
SLC11A2, SMAD3, TNFRSF10A, UGT2B7, AKR1C1, PPP1CA, PPAT, USP14, PFKP, SC5D, SVIL, NNMT, MMP10, TRPV6, MCM10, KLF15, IL17RB, EIF4B, SLC6A20, EBPL, CHFR, SNRNP25, MTF2, MLYCD, SDCCAG8,
DEXI, RHEBL1, GOLT1B, ACLY, SLC66A2, AGFG1, TLK2, THRSP, HACD1, RANBP2, GNPDA1, NR1D2, CHRNA3, MAT2A, CYB5R3, VASP, CEACAM1, TMEM208
